GOBP_LONG_CHAIN_FATTY_ACID_CATABOLIC_PROCESS
Mus musculus, MSigDB 2026.2.Mm, GO biological process

long-chain fatty acid catabolic process

Exact source: GO:0042758

Members (17):
Cyp4a30b Adtrp Cyp4a14 Cyp4a12b Cyp4f40 Cyp4a12a Cyp4a31 Cyp4a29 Cyp4f18 Lipe Cyp4f14 Cyp4f15 Aig1 Cyp4a32 Cyp4a10 Acadl Abcd1
